bipolar budding pattern: increased
Saccharomyces cerevisiae S288C, Saccharomyces Genome Database phenotype annotations

Localization of the emerging bud at the cell pole opposite the previous bud site.

Genes whose perturbation gives this phenotype (21):
- CDC12 (septin CDC12): conditional, classical genetics, semi-permissive temperature (30°C), in haploid cells PMID:8320260
- DMA1 (ubiquitin-conjugating protein DMA1): overexpression, classical genetics PMID:16455487
- MUB1 (MYND-type zinc finger protein MUB1): null, classical genetics, small increase in cells that bud with a bipolar budding pattern PMID:9427754
- RSR1 (Ras family GTPase RSR1): reduction of function, classical genetics, in a MATalpha haploid PMID:2065354
- BUD2 (GTPase-activating protein BUD2): reduction of function, classical genetics, in a MATalpha haploid PMID:2065354
- AXL2 (Axl2p): null, classical genetics, in a haploid cell PMID:8846915
- RPS7A (40S ribosomal protein eS7 RPS7A): overexpression, classical genetics PMID:16455487
- MATALPHA2 (homeodomain mating type protein alpha2): overexpression, classical genetics PMID:16455487
- SIR3 (chromatin-silencing protein SIR3): conditional, classical genetics, elevated temperature (34°C), display bipolar budding characteristic of a/alpha diploids PMID:6993497
- BUD4 (Bud4p): reduction of function, classical genetics, in a MATalpha haploid PMID:2065354; null, classical genetics, in a MATa haploid PMID:7990931
- CDC5 (polo kinase CDC5): overexpression, classical genetics PMID:16455487
- CDC28 (cyclin-dependent serine/threonine-protein kinase CDC28): conditional, classical genetics, nocodazole (12μg/ml), metaphase-arrested cells containing analog-sensitive Cdc28p that have been treated with 1NM-PP1 (1.5 PMID:37690059
- SIR4 (chromatin-silencing protein SIR4): conditional, classical genetics, elevated temperature (34°C), display bipolar budding characteristic of a/alpha diploids PMID:6993497
- ABP1 (Abp1p): overexpression, classical genetics, permissive temperature (20°C) PMID:3060468
- CDC3 (septin CDC3): conditional, classical genetics, semi-permissive temperature (30°C), in haploid cells PMID:8320260
- BUD3 (Bud3p): reduction of function, classical genetics, in a MATalpha haploid PMID:2065354; null, classical genetics, in a haploid cell PMID:8846915
- HMLALPHA2 (homeodomain mating type protein alpha2): overexpression, classical genetics PMID:16455487
- CDC11 (septin CDC11): conditional, classical genetics, semi-permissive temperature (30°C), in haploid cells PMID:8320260
- CDC10 (septin CDC10): conditional, classical genetics, semi-permissive temperature (30°C), in haploid cells PMID:8320260
- AXL1 (Axl1p): null, classical genetics, in a MATa haploid PMID:7990931
- IQG1 (Iqg1p): overexpression, classical genetics PMID:16455487
